# GTEx BloodVessel 20-29 vs 30-39

Organism: Homo sapiens
Source: Harmonizome dataset GTEx Tissue-Specific Aging Signatures
Set type: tissue sample
Association: gene-tissue sample associations by differential expression of gene across tissue samples
Measurement: gene expression by RNA-seq

aging signature described by "GTEx [Tissue] [Background Age] vs [Sample Age]" (Genotype Tissue Expression)

Increased expression (68):
- PTCHD4 (patched domain containing 4)
- SEMA3E (semaphorin 3E)
- POT1-AS1 (POT1 antisense RNA 1)
- EOLA2-DT (EOLA2 divergent transcript)
- CADPS2 (calcium dependent secretion activator 2)
- UNC13A (unc-13 homolog A)
- PSTPIP2 (proline-serine-threonine phosphatase interacting protein 2)
- GPNMB (glycoprotein nmb)
- LNCTAM34A (long non coding transcriptional activator of miR34a)
- SORL1 (sortilin related receptor 1)
- UBA7 (ubiquitin like modifier activating enzyme 7)
- COL16A1 (collagen type XVI alpha 1 chain)
- CABCOCO1 (ciliary associated calcium binding coiled-coil 1)
- GSAP (gamma-secretase activating protein)
- WSCD2 (WSC domain sialate O sulfotransferase 2)
- FRZB (frizzled related protein)
- DDX43 (DEAD-box helicase 43)
- SEPTIN4 (septin 4)
- ACCS (1-aminocyclopropane-1-carboxylate synthase homolog (inactive))
- MIR34AHG (MIR34A host gene)
- GLRB (glycine receptor beta)
- HLA-K (major histocompatibility complex, class I, K (pseudogene))
- LMO3 (LIM domain only 3)
- TEX9 (testis expressed 9)
- EPOR (erythropoietin receptor)
- GSTM2 (glutathione S-transferase mu 2)
- PCDH9 (protocadherin 9)
- TAS2R20 (taste 2 receptor member 20)
- ANKRD36 (ankyrin repeat domain 36)
- SCN3A (sodium voltage-gated channel alpha subunit 3)
- PLA2R1 (phospholipase A2 receptor 1)
- KCNK2 (potassium two pore domain channel subfamily K member 2)
- PROS1 (protein S)
- PRMT5-DT (PRMT5 divergent transcript)
- DDB2 (damage specific DNA binding protein 2)
- RPL8P5 (ribosomal protein L8 pseudogene 5)
- COL11A1 (collagen type XI alpha 1 chain)
- SCN9A (sodium voltage-gated channel alpha subunit 9)
- AHNAK2 (AHNAK nucleoprotein 2)
- DDX60 (DExD/H-box helicase 60)
- TUBG2 (tubulin gamma 2)
- UNC5B-AS1 (UNC5B antisense RNA 1)
- SCART1 (scavenger receptor family member expressed on T cells 1)
- LOC101929532 (uncharacterized LOC101929532)
- HDAC9 (histone deacetylase 9)
- NMRK1 (nicotinamide riboside kinase 1)
- FGF14 (fibroblast growth factor 14)
- MAP4K3-DT (MAP4K3 divergent transcript)
- JAKMIP2 (janus kinase and microtubule interacting protein 2)
- FDXR (ferredoxin reductase)
- EDA2R (ectodysplasin A2 receptor)
- ANKRD36C (ankyrin repeat domain 36C)
- AGA (aspartylglucosaminidase)
- NRGN (neurogranin)
- FAM133A (family with sequence similarity 133 member A)
- EPHA6 (EPH receptor A6)
- COL24A1 (collagen type XXIV alpha 1 chain)
- IL7 (interleukin 7)
- TSC22D1-AS1 (TSC22D1 antisense RNA 1)
- NICN1 (nicolin 1, tubulin polyglutamylase complex subunit)
- CD46 (CD46 molecule)
- C8orf34 (chromosome 8 open reading frame 34)
- MROH7 (maestro heat like repeat family member 7)
- ESR1 (estrogen receptor 1)
- PODNL1 (podocan like 1)
- NOTCH2NLB (notch 2 N-terminal like B)
- OMG (oligodendrocyte myelin glycoprotein)
- MX1 (MX dynamin like GTPase 1)

Decreased expression (43):
- AP3M1 (adaptor related protein complex 3 subunit mu 1)
- TIMM21 (translocase of inner mitochondrial membrane 21)
- EIF2AK1 (eukaryotic translation initiation factor 2 alpha kinase 1)
- MRPS17 (mitochondrial ribosomal protein S17)
- FAM120A (family with sequence similarity 120 member A)
- LSM12 (LSM12 homolog)
- TSFM (Ts translation elongation factor, mitochondrial)
- ELOA (elongin A)
- MRPS35 (mitochondrial ribosomal protein S35)
- CDC25A (cell division cycle 25A)
- ACOX1 (acyl-CoA oxidase 1)
- METTL2A (methyltransferase 2A, tRNA N3-cytidine)
- ETFA (electron transfer flavoprotein subunit alpha)
- ZNF778 (zinc finger protein 778)
- DCAF7 (DDB1 and CUL4 associated factor 7)
- OCRL (OCRL inositol polyphosphate-5-phosphatase)
- ESRRA (estrogen related receptor alpha)
- PRPF4 (pre-mRNA splicing tri-snRNP complex factor PRPF4)
- CIAPIN1 (cytokine induced apoptosis inhibitor 1)
- TSR1 (TSR1 ribosome maturation factor)
- HADHB (hydroxyacyl-CoA dehydrogenase trifunctional multienzyme complex subunit beta)
- TADA2A (transcriptional adaptor 2A)
- NKIRAS2 (NFKB inhibitor interacting Ras like 2)
- TRIM62 (tripartite motif containing 62)
- RMDN3 (regulator of microtubule dynamics 3)
- CPSF2 (cleavage and polyadenylation specific factor 2)
- MPV17L2 (MPV17 mitochondrial inner membrane protein like 2)
- POPDC1 (popeye domain cAMP effector 1)
- DLAT (dihydrolipoamide S-acetyltransferase)
- TP53INP2 (tumor protein p53 inducible nuclear protein 2)
- CNIH4 (cornichon family member 4)
- AIMP2 (aminoacyl tRNA synthetase complex interacting multifunctional protein 2)
- DERL1 (derlin 1)
- PITPNA (phosphatidylinositol transfer protein alpha)
- PREP (prolyl endopeptidase)
- ARIH2 (ariadne RBR E3 ubiquitin protein ligase 2)
- ZCCHC17 (zinc finger CCHC-type containing 17)
- WDR82 (WD repeat domain 82)
- POLE3 (DNA polymerase epsilon 3, accessory subunit)
- POLR2D (RNA polymerase II subunit D)
- AP3B1 (adaptor related protein complex 3 subunit beta 1)
- MTCH2 (mitochondrial carrier 2)
- UBE2E1 (ubiquitin conjugating enzyme E2 E1)
